Organism: Homo sapiens
Source: Harmonizome dataset CTD Gene-Disease Associations
Set type: disease
Association: gene-disease associations by manual literature curation
Measurement: association by literature curation

Genes (28):
EFNB1, SLC22A7, DNAJA1, UNG, DNAJC6, RIOK2, DNAJC5, CEP57, UGT1A6, SCN1A, MGAT2, SULT1A1, FZD4, ST13, SP3, ASL, POR, ENPEP, PGRMC1, SHMT1, GSTA2, ENPP1, IHH, CHKA, UGT1A1,
ABCC1, PLTP, CD47

Set: Hypertelorism
Interpupillary distance more than 2 SD above the mean (alternatively, the appearance of an increased interpupillary distance or widely spaced eyes). (Human Phenotype Ontology, HP_0000316)
Link: http://ctdbase.org/detail.go?type=disease&acc=MESH:D006972
